Organism: Homo sapiens
Source: Harmonizome dataset TISSUES Text-mining Tissue Protein Expression Evidence Scores
Set type: tissue
Association: protein-tissue associations from automated text-mining of biomedical literature
Measurement: association by text-mining

Genes (198):
FABP1 ALPI CALCOCO2 OCLN LCT HTR3E CDX2 CSTL1 GBP3 GOT2 FFAR2 CD4 MNX1 PYY THOC5 TMLHE SFI1 CDX4 RDH11 GATA6 CD79A FABP2 TRAC GLP2R MICA
MYD88 TNF MAPK11 MIR346 SLC5A12 LGR5 TLR5 NT5C XRN2 GNAT3 PTK6 SLC39A1 SLC5A4 ADSL ITGAE FFAR4 ALDH9A1 CCL20 FFAR3 CFTR MUC2 CDH1 GCG DCLK1 CTSL
IL22 NEUROG3 SEC13 HCAR2 CLDN1 HOXB1 GATA4 PGLYRP1 NOD2 ISX STC1 GPR35 TLR2 TGFB1 HBG1 HOXA1 SLC26A3 NEU1 HTR3B TICAM2 CCK PTPN9 NKX2-3 IL1B REG3G
PPA1 POFUT1 AQP10 TLR4 MAFA VIL1 C1GALT1C1 CAMKV ANPEP GKN1 CLDN2 SELENOH CYBB GAST MADCAM1 CLDN7 OSR2 MARK3 FGF10 HNRNPM ATL1 INF2 HLX SH3GL1 AFP
GPR148 MUC13 TAP1 ANGPTL4 PLPP3 FOXA1 OLFM4 ONECUT1 ST8SIA2 TBX4 PGC PRKG2 CDK20 CALU SIGIRR ALPG ALPL ALPP NOXA1 ZSCAN1 SERPINF1 GRP GIP CXCL8 DEFB4A
BARX1 PITX2 TFF2 CD160 MYH10 GDF15 GM2A CDT1 CASP3 NOX1 SPTBN1 TJP3 PPY INS LGR4 RAG1 SLC22A5 TLR9 SHANK3 MAD2L2 RNF34 EZR IL10 SMAD3 CEBPD
STK38 PRDX4 ID2 ELAVL1 TLE1 TOLLIP MZF1 SELENOS PTCH2 NR2E3 STX2 FUT1 FOXA2 SPG7 NOTCH1 VIP NOX5 IKBKB IRAK3 PDZK1 GMNN TIRAP ATF3 BLOC1S6 ASCL2
FASLG RGMB GLB1 HNF4A DNTT MPO WNT2B GATA5 STK11 LGMN JAK3 TRAF6 ARSH KIF5B LAP3 FCER1G BTLA SPDEF ALB HSPD1 GPR15 DUT S100A10

Gene list: gut epithelium
